negative regulation of t cell differentiation
Homo sapiens, Harmonizome dataset GO Biological Process Annotations 2015

Any process that stops, prevents, or reduces the frequency, rate or extent of T cell differentiation. (Gene Ontology, GO_0045581)

Link: http://amigo.geneontology.org/amigo/term/GO:0045581
Set type: biological process

Genes (27):
- BCL6 (BCL6 transcription repressor)
- BMP4 (bone morphogenetic protein 4)
- CD74 (CD74 molecule)
- CTLA4 (cytotoxic T-lymphocyte associated protein 4)
- CYLD (CYLD lysine 63 deubiquitinase)
- DTX1 (deltex E3 ubiquitin ligase 1)
- ERBB2 (erb-b2 receptor tyrosine kinase 2)
- FOXJ1 (forkhead box J1)
- FOXP3 (forkhead box P3)
- GLI3 (GLI family zinc finger 3)
- HLX (H2.0 like homeobox)
- IFNA2 (interferon alpha 2)
- IFNB1 (interferon beta 1)
- IFNL1 (interferon lambda 1)
- IHH (Indian hedgehog signaling molecule)
- IL4 (interleukin 4)
- IL4R (interleukin 4 receptor)
- IRF1 (interferon regulatory factor 1)
- JAK3 (Janus kinase 3)
- NFKBID (NFKB inhibitor delta)
- NRARP (NOTCH regulated ankyrin repeat protein)
- PTPN2 (protein tyrosine phosphatase non-receptor type 2)
- RC3H1 (ring finger and CCCH-type domains 1)
- SHH (sonic hedgehog signaling molecule)
- SOCS5 (suppressor of cytokine signaling 5)
- TNFSF4 (TNF superfamily member 4)
- ZC3H8 (zinc finger CCCH-type containing 8)
